Compound: DROPERIDOL
Species: Homo sapiens
Database: DGIdb

Targets (6):
- DRD2 (dopamine receptor D2): inhibitor; ChEMBL, TEND, TTD, TdgClinicalTrial
- DRD4 (dopamine receptor D4): inhibitor; ChEMBL
- CYP2D6 (cytochrome P450 family 2 subfamily D member 6 (gene/pseudogene)): DTC
- DRD3 (dopamine receptor D3): inhibitor; ChEMBL
- HTR2A (5-hydroxytryptamine receptor 2A): inhibitor; ChEMBL
- KCNH2 (potassium voltage-gated channel subfamily H member 2): PharmGKB
